GO term: embryonic heart tube development
Species: Bos taurus
Database: Gene Ontology annotations
Description: The process whose specific outcome is the progression of the embryonic heart tube over time, from its formation to the mature structure. The heart tube forms as the heart rudiment from the heart field.
Identifier: GO:0035050
Parent terms: is a tube development; is a epithelium development; part of heart development; part of embryonic organ development
Child terms with annotated genes: embryonic heart tube morphogenesis (23); embryonic heart tube elongation (1); embryonic heart tube left/right pattern formation (2)
Aspect: biological process
Evidence codes: IEA electronic annotation; ISS sequence or structural similarity

Genes annotated directly (1):
- GJA1 (gap junction protein alpha 1): involved in, ISS

Genes annotated directly: involved in, IEA (5):
CHRD, EDN1, EDNRA, NKX2-6, PLXNA4

Further genes annotated to more specific terms (23):
- CCDC40 (coiled-coil domain 40 molecular ruler complex subunit)
- CITED2 (Cbp/p300 interacting transactivator with Glu/Asp rich carboxy-terminal domain 2)
- DLL1 (delta like canonical Notch ligand 1)
- DNAAF1 (dynein axonemal assembly factor 1)
- DVL1 (dishevelled segment polarity protein 1)
- DVL2 (dishevelled segment polarity protein 2)
- ENG (endoglin)
- FOXH1 (forkhead box H1)
- GATA4 (GATA binding protein 4)
- HES1 (hes family bHLH transcription factor 1)
- IHH (Indian hedgehog signaling molecule)
- MEF2C (myocyte enhancer factor 2C)
- MEGF8 (multiple EGF like domains 8)
- MESP1 (mesoderm posterior bHLH transcription factor 1)
- MICAL2 (microtubule associated monooxygenase, calponin and LIM domain containing 2)
- NOTCH1 (notch receptor 1)
- NOTCH2 (notch receptor 2)
- NPHP3 (nephrocystin 3)
- RYR2 (ryanodine receptor 2)
- SMO (smoothened, frizzled class receptor)
- SOX17 (SRY-box transcription factor 17)
- TBX20 (T-box transcription factor 20)
- VANGL2 (VANGL planar cell polarity protein 2)
